Staphylococcus Topoisomerase IV (Stap-coc parC)
Therapeutic Target Database, successful target

Gene: Stap-coc parC
Synonyms: Topoisomerase IV subunit A; DNA topoisomerase 4 subunit A
Class: Topoisomerase GyrA ParC
EC number: EC 5.6.2.3
Function: Topoisomerase IV is essential for chromosome segregation. It relaxes supercoiled DNA. Performs the decatenation events required during the replication of a circular DNA molecule.

Drugs by highest clinical status
Approved: Besifloxacin (modulator); Finafloxacin (modulator); Levofloxacin (modulator); Gatifloxacin (modulator); Delafloxacin Meglumine (inhibitor); Sparfloxacin (modulator); Gemifloxacin (modulator); Moxifloxacin (modulator); Ciprofloxacin XR (modulator); Ozenoxacin (modulator)
Phase 3: Nemonaxacin (modulator); ABT-492 (modulator); Zabofloxacin (modulator)
Phase 2: WCK-2349 (modulator); WCK-771 (modulator)
Phase 1: WCK-1152 (modulator)
Discontinued in Phase 2: Avarofloxacin (modulator); DX-619 (modulator)
Discontinued in Phase 1: DK-507k (modulator)
Terminated: CBR-2092 (modulator)
Investigative: NSFQ-105 (modulator); Premafloxacin (inhibitor)
